CHEMBL80236
Homo sapiens, Probes & Drugs

Targets (5):
- RARB (retinoic acid receptor beta): cellular pActivity 6.2
- RARG (retinoic acid receptor gamma): cellular pActivity 5.89
- RXRA (retinoid X receptor alpha): biochemical pActivity 8.52; cellular pActivity 8.1
- RXRB (retinoid X receptor beta): biochemical pActivity 8.22; cellular pActivity 8.0
- RXRG (retinoid X receptor gamma): biochemical pActivity 8.3; cellular pActivity 8.22
